Set: JHOM1-ovary
Species: Homo sapiens
Database: Enrichr library Achilles fitness
Set type: genes whose shRNA knockdown changes the fitness of a cancer cell line more than in other lines
Resource: http://www.broadinstitute.org/achilles

Fitness increased (248):
ACADL ACLY ACTB ADGRE1 ADORA1 AFG3L2 AGBL3 AGPAT2 ANTXR2 ANXA7 AP2M1 ARG2 ASGR1 ATP6V1C2 AXIN2 B3GAT3 BACH1 BCCIP BHLHE22 BRD8 BRMS1 CACNA1F CAD CALML3 CALN1
CASP5 CBR3 CCNJ CD209 CD248 CD58 CELA2B CETN3 CHRNB2 CISH CLSTN2 CNTFR CPE CRYBB2 CXCR1 CYP11B2 CYP17A1 CYP26B1 CYP2W1 D2HGDH DDX19B DDX27 DHH DHX37 DIAPH2
DLG5 DNAI1 DNAJB12 DNASE1L2 DSG1 EFEMP1 EFHC1 EFTUD2 EIF2B4 EIF2S2 EMC1 EP300 EXOSC2 EXOSC4 FDPS FRAT1 GALNS GALR2 GNB1L GNE GPR142 GPR31 GRIA4 GTPBP4 H3C8
H4C16 HCFC2 HHAT HLA-DRB5 HMGB1 HNF4G HNRNPK HOXA10 HSD11B1L HSDL2 HUWE1 IL1B IMPG2 IRF2BP1 IRX3 ITGB3BP KIR3DX1 KRT13 KRT28 L3MBTL2 LCN15 LMBR1 LOC729739 LRCH4 LRP3
LRP6 MAN2B2 MBOAT7 MC4R MED20 METTL14 MFHAS1 MICU2 MLC1 MMP26 MRPL38 MSANTD2 MXD4 NAAA NEDD8 NGB NIN NPTN NRIP3 NUDT10 NUDT11 OLIG3 OPN4 OR1B1 OR1E1
OR2L13 PAQR5 PCDH17 PCDHB9 PDE7B PDE9A PDK2 PFN1 PFN4 PGRMC2 PHF1 PIK3CD PKM PLAGL2 PLEKHG3 PLPP1 PLSCR2 PMM1 PMVK POLE POLR2A PPP1CB PPP4C PPP6C PPT2-EGFL8
PRKAB2 PRKCZ PSKH1 PSMC4 PSMD11 PSMD7 PSMD9 PTGER1 PURA RAB15 RASGRP2 RBM25 RERG RGS19 RHOT2 RIN2 RNASE8 RNASEH2A RNF138 RNF149 RNF19B RNF212 RNF34 RNF39 RPL5
RPP40 RPS10 RPS10-NUDT3 RPS29 RPS6KL1 RPS8 RPSA RRAGB RSPH1 S1PR3 SCRT1 SEC24C SECISBP2L SERHL2 SERPINA6 SETBP1 SF3B4 SGCB SGPL1 SLAMF7 SLC10A3 SLC12A1 SLC16A5 SLC16A7 SLC16A8
SLC23A1 SLC25A12 SLC30A9 SLC35E4 SLC39A13 SLC6A20 SLC7A2 SLCO4A1 SMARCA4 SMU1 SNRPD1 SOX10 SRSF3 SSRP1 ST6GALNAC6 STK32A STRN SYTL2 TAF8 TBL3 TECTA TENT4A TFCP2L1 THBS1 TM9SF3
TNPO1 TRAIP TRIM58 TSHZ1 TSHZ2 TTK U2SURP UCK1 UCK2 UGT1A7 UGT2A1 UTP4 UVRAG VCP WBP11 XCL1 XCL2 XPNPEP3 ZC3HAV1 ZNF135 ZNF227 ZNF45 ZNF557

Fitness decreased (128):
- ABCB1 (ATP binding cassette subfamily B member 1)
- ACKR5 (atypical chemokine receptor 5)
- ADAM17 (ADAM metallopeptidase domain 17)
- ADHFE1 (alcohol dehydrogenase iron containing 1)
- AKAP14 (A-kinase anchoring protein 14)
- ALG13 (ALG13 UDP-N-acetylglucosaminyltransferase subunit)
- ANXA8 (annexin A8)
- ANXA8L1 (annexin A8 like 1)
- ARF4 (ARF GTPase 4)
- ARHGAP20 (Rho GTPase activating protein 20)
- ATP5PB (ATP synthase peripheral stalk-membrane subunit b)
- ATP8B1 (ATPase phospholipid transporting 8B1)
- BAG1 (BAG cochaperone 1)
- BMP5 (bone morphogenetic protein 5)
- BNC2 (basonuclin zinc finger protein 2)
- C14orf39 (chromosome 14 open reading frame 39)
- CAP2 (cyclase associated actin cytoskeleton regulatory protein 2)
- CD46 (CD46 molecule)
- CDK4 (cyclin dependent kinase 4)
- CDKL4 (cyclin dependent kinase like 4)
- CHD6 (chromodomain helicase DNA binding protein 6)
- CKAP5 (cytoskeleton associated protein 5)
- CLK3 (CDC like kinase 3)
- CPAP (centrosome assembly and centriole elongation protein)
- CWC22 (CWC22 spliceosome associated protein)
- CXCR3 (C-X-C motif chemokine receptor 3)
- CYP24A1 (cytochrome P450 family 24 subfamily A member 1)
- CYP2R1 (cytochrome P450 family 2 subfamily R member 1)
- DDR2 (discoidin domain receptor tyrosine kinase 2)
- DDX60 (DExD/H-box helicase 60)
- DHX9 (DExH-box helicase 9)
- DLAT (dihydrolipoamide S-acetyltransferase)
- DPYS (dihydropyrimidinase)
- DRAP1 (DR1 associated protein 1)
- DYNLT3 (dynein light chain Tctex-type 3)
- EIF4E (eukaryotic translation initiation factor 4E)
- ELP3 (elongator acetyltransferase complex subunit 3)
- ENPP6 (ectonucleotide pyrophosphatase/phosphodiesterase 6)
- ERCC1 (ERCC excision repair 1, endonuclease non-catalytic subunit)
- ERVW-1 (endogenous retrovirus group W member 1, envelope)
- F9 (coagulation factor IX)
- FURIN (furin, paired basic amino acid cleaving enzyme)
- GBA1 (glucosylceramidase beta 1)
- GLP1R (glucagon like peptide 1 receptor)
- GTSE1 (G2 and S-phase expressed 1)
- H2AC12 (H2A clustered histone 12)
- H2AC7 (H2A clustered histone 7)
- H3C4 (H3 clustered histone 4)
- HAUS1 (HAUS augmin like complex subunit 1)
- HIVEP1 (HIVEP zinc finger 1)
- HNRNPA2B1 (heterogeneous nuclear ribonucleoprotein A2/B1)
- HNRNPU (heterogeneous nuclear ribonucleoprotein U)
- IGFBP5 (insulin like growth factor binding protein 5)
- IRX5 (iroquois homeobox 5)
- IRX6 (iroquois homeobox 6)
- JAG2 (jagged canonical Notch ligand 2)
- KLK11 (kallikrein related peptidase 11)
- LOC100653162
- LPAR1 (lysophosphatidic acid receptor 1)
- MAP3K2 (mitogen-activated protein kinase kinase kinase 2)
- MICU3 (mitochondrial calcium uptake 3)
- MMP2 (matrix metallopeptidase 2)
- MOB3A (MOB kinase activator 3A)
- MYCN (MYCN proto-oncogene, bHLH transcription factor)
- NCOA4 (nuclear receptor coactivator 4)
- NDUFS1 (NADH:ubiquinone oxidoreductase core subunit S1)
- NEK1 (NIMA related kinase 1)
- NOCT (nocturnin)
- NR1H2 (nuclear receptor subfamily 1 group H member 2)
- NSRP1 (nuclear speckle splicing regulatory protein 1)
- NTF3 (neurotrophin 3)
- NUMB (NUMB endocytic adaptor protein)
- OXCT2 (3-oxoacid CoA-transferase 2)
- PAWR (pro-apoptotic WT1 regulator)
- PAX8 (paired box 8)
- PI4KA (phosphatidylinositol 4-kinase alpha)
- PI4KAP2 (phosphatidylinositol 4-kinase alpha pseudogene 2)
- PLXNB1 (plexin B1)
- PPP1R16B (protein phosphatase 1 regulatory subunit 16B)
- PTDSS2 (phosphatidylserine synthase 2)
- RAB11FIP3 (RAB11 family interacting protein 3)
- RAC1 (Rac family small GTPase 1)
- RAD23A (RAD23 nucleotide excision repair protein A)
- RANBP9 (RAN binding protein 9)
- RAPGEF1 (Rap guanine nucleotide exchange factor 1)
- RNF144A (ring finger protein 144A)
- RNF181 (ring finger protein 181)
- RNH1 (ribonuclease/angiogenin inhibitor 1)
- RPS6KA3 (ribosomal protein S6 kinase A3)
- RXRG (retinoid X receptor gamma)
- SDHD (succinate dehydrogenase complex subunit D)
- SENP3 (SUMO specific peptidase 3)
- SHBG (sex hormone binding globulin)
- SKIL (SKI like proto-oncogene)
- SLC10A6 (solute carrier family 10 member 6)
- SMAD4 (SMAD family member 4)
- SNAPIN (SNAP associated protein)
- SSX2 (SSX family member 2)
- SSX6P (SSX family member 6, pseudogene)
- SUB1 (SUB1 regulator of transcription)
- TAAR2 (trace amine associated receptor 2)
- TAS1R1 (taste 1 receptor member 1)
- TBP (TATA-box binding protein)
- TEAD2 (TEA domain transcription factor 2)
- TICAM2 (TIR domain containing adaptor molecule 2)
- TLR6 (toll like receptor 6)
- TMEM209 (transmembrane protein 209)
- TNK2 (tyrosine kinase non receptor 2)
- TPST2 (tyrosylprotein sulfotransferase 2)
- TRIM51 (tripartite motif-containing 51)
- TRPC7 (transient receptor potential cation channel subfamily C member 7)
- TTC23 (tetratricopeptide repeat domain 23)
- TUSC3 (tumor suppressor candidate 3)
- UBA1 (ubiquitin like modifier activating enzyme 1)
- UBAP1 (ubiquitin associated protein 1)
- UBC (ubiquitin C)
- UBE4B (ubiquitination factor E4B)
- UCHL3 (ubiquitin C-terminal hydrolase L3)
- UFC1 (ubiquitin-fold modifier conjugating enzyme 1)
- ZFAND3 (zinc finger AN1-type containing 3)
- ZFYVE16 (zinc finger FYVE-type containing 16)
- ZNF124 (zinc finger protein 124)
- ZNF146 (zinc finger protein 146)
- ZNF41 (zinc finger protein 41)
- ZNF420 (zinc finger protein 420)
- ZNF432 (zinc finger protein 432)
- ZSCAN32 (zinc finger and SCAN domain containing 32)
- ZZEF1 (zinc finger ZZ-type and EF-hand domain containing 1)
